smooth endoplasmic reticulum
Macaca mulatta, Gene Ontology annotations

The smooth endoplasmic reticulum (smooth ER or SER) has no ribosomes attached to it. The smooth ER is the recipient of the proteins synthesized in the rough ER. Those proteins to be exported are passed to the Golgi complex, the resident proteins are returned to the rough ER and the lysosomal proteins after phosphorylation of their mannose residues are passed to the lysosomes. Glycosylation of the glycoproteins also continues. The smooth ER is the site of synthesis of lipids, including the phospholipids. The membranes of the smooth ER also contain enzymes that catalyze a series of reactions to detoxify both lipid-soluble drugs and harmful products of metabolism. Large quantities of certain compounds such as phenobarbital cause an increase in the amount of the smooth ER.

Identifier: GO:0005790
Synonyms: SER; smooth ER
Parent terms: is a endoplasmic reticulum
Child terms with annotated genes: smooth endoplasmic reticulum membrane (5)
Aspect: cellular component
Evidence codes: IBA biological aspect of ancestor; IDA direct assay; IEA electronic annotation

Genes annotated directly (4):
- PSEN1 (presenilin 1): is active in, IDA (part of postsynapse; part of glutamatergic synapse; part of brain) PMID:9045726; IDA (part of postsynapse) PMID:9045726 | located in, IEA
- RYR1 (ryanodine receptor 1): is active in, IBA | located in, IEA
- RYR2 (ryanodine receptor 2): is active in, IBA | located in, IEA
- RYR3 (ryanodine receptor 3): is active in, IBA

Genes annotated directly: located in, IEA (5):
- GABARAP (GABA type A receptor-associated protein)
- JPH4 (junctophilin 4)
- PLCB4 (phospholipase C beta 4)
- SYVN1 (synoviolin 1)
- TH (tyrosine hydroxylase)

Further genes annotated to more specific terms (5):
NAPEPLD, STX17, AQP8, TTYH1, FTCD
